NCDN (Homo sapiens): relations recorded in curated interaction databases

NCDN interacts with A2M (IntAct/BioGRID) [PMID 21163940]; AAR2 (BioGRID) [PMID 26186194, 28515276, 33961781]; ACD (IntAct/BioGRID) [PMID 21044950]; AGPS (BioGRID) [PMID 28561026]; ALDH3A2 (BioGRID) [PMID 28561026]; ASAH1 (BioGRID) [PMID 28561026]; ASL (BioGRID) [PMID 22863883]; ATP1A1 (BioGRID) [PMID 28561026]; ATP5F1A (BioGRID) [PMID 28561026]; ATP5F1B (BioGRID) [PMID 28561026]; BICD2 (BioGRID) [PMID 28718761]; BTNL9 (BioGRID) [PMID 33961781]; C9orf78 (BioGRID) [PMID 35241646, 35271311]; CCDC8 (BioGRID) [PMID 24711643]; CCNF (BioGRID) [PMID 36114006]; CD40 (BioGRID) [PMID 33961781]; CD70 (BioGRID) [PMID 33961781]; CFTR (IntAct) [PMID 36012204]; CIB2 (BioGRID) [PMID 33961781]; CLPTM1L (BioGRID) [PMID 28561026]; COA1 (BioGRID) [PMID 28561026]; COMTD1 (BioGRID) [PMID 33961781]; DNAJB5 (BioGRID) [PMID 33957083]; DNAJC17 (BioGRID) [PMID 33957083]; DNAJC7 (BioGRID) [PMID 33957083].
NCDN interacts with DPP9 (BioGRID) [PMID 35831314]; EAPP (BioGRID) [PMID 28561026, 33961781]; ECD (IntAct/BioGRID) [PMID 28514442, 33961781]; EFHC2 (IntAct/BioGRID) [PMID 25416956, 32296183]; EFTUD2 (BioGRID) [PMID 28515276, 33961781, 35271311]; EGFR (BioGRID) [PMID 23956138, 25754235]; EHHADH (BioGRID) [PMID 28561026]; ESYT1 (BioGRID) [PMID 28561026]; FAM50A (BioGRID) [PMID 35271311]; FBXO32 (BioGRID) [PMID 33462405]; FMR1 (IntAct) [PMID 31413325]; FZR1 (BioGRID) [PMID 33306668]; GGT1 (BioGRID) [PMID 33961781]; GINS4 (BioGRID) [PMID 22863883]; GOLGA5 (BioGRID) [PMID 28561026]; GRM5 (BioGRID) [PMID 30214040]; GSTK1 (IntAct) [PMID 17353931]; GYPA (BioGRID) [PMID 33961781]; HIF1AN (BioGRID) [PMID 26972000]; HMGA1 (BioGRID) [PMID 35271311]; HNRNPL (BioGRID) [PMID 28611215]; HSD17B12 (BioGRID) [PMID 28561026]; HTR6 (BioGRID) [PMID 23027611]; IGF2R (BioGRID) [PMID 28561026]; IGSF8 (BioGRID) [PMID 33961781].
NCDN interacts with IKBKE (IntAct) [PMID 17353931]; ILVBL (BioGRID) [PMID 28561026]; KIAA1143 (BioGRID) [PMID 33961781]; KLHL34 (BioGRID) [PMID 33961781]; KRT75 (IntAct/BioGRID) [PMID 32296183]; LMBR1L (BioGRID) [PMID 31073040]; LNPK (BioGRID) [PMID 28561026]; LRIT3 (BioGRID) [PMID 33961781]; LYST (BioGRID/HPRD) [PMID 11984006]; MAPT (IntAct) [PMID 35063084]; MCTS1 (BioGRID) [PMID 35831314]; MOGS (BioGRID) [PMID 28561026]; NPAS1 (BioGRID) [PMID 33961781]; NT5C (BioGRID) [PMID 33961781]; PAX6 (IntAct/BioGRID) [PMID 32296183]; PDHA1 (BioGRID) [PMID 22863883]; PGRMC1 (BioGRID) [PMID 28561026]; PINK1 (BioGRID) [PMID 31300519]; PLEKHG7 (BioGRID) [PMID 33961781]; PLOD1 (BioGRID) [PMID 22863883]; POT1 (IntAct/BioGRID) [PMID 21044950]; PPP1R2 (BioGRID) [PMID 22863883]; PRCP (BioGRID) [PMID 22863883]; PREX1 (BioGRID) [PMID 26792863]; PROP1 (IntAct) [PMID 23732115].
NCDN interacts with PRPF8 (BioGRID) [PMID 28515276, 34079125]; PTGES3 (BioGRID) [PMID 33961781, 35271311]; PTP4A3 (IntAct) [PMID 17353931]; PTPRA (BioGRID) [PMID 27432908]; PTPRN (BioGRID) [PMID 27432908]; RFXANK (BioGRID) [PMID 33961781]; RPN1 (BioGRID) [PMID 28561026]; RUVBL1 (BioGRID) [PMID 33961781]; RUVBL2 (BioGRID) [PMID 33961781, 35271311]; SEC61A1 (BioGRID) [PMID 28561026]; SEMA4C (HPRD) [PMID 11162505]; SLC1A5 (BioGRID) [PMID 28561026]; SNRNP40 (BioGRID) [PMID 33961781]; SNRPD2 (BioGRID) [PMID 35271311]; SNRPF (BioGRID) [PMID 35271311]; SOHLH1 (BioGRID) [PMID 33961781]; SPN (BioGRID) [PMID 33961781]; TINF2 (IntAct/BioGRID) [PMID 21044950]; TLE5 (IntAct/BioGRID) [PMID 25416956]; TRIM67 (BioGRID) [PMID 36215168]; TSSC4 (BioGRID) [PMID 28561026, 33961781]; TTC27 (BioGRID) [PMID 26472760, 33961781]; TUBA8 (BioGRID) [PMID 28561026]; TUBB (BioGRID) [PMID 33961781]; TWF1 (BioGRID) [PMID 35831314].
NCDN interacts with UBC (BioGRID) [PMID 16196087]; UBXN6 (BioGRID) [PMID 33961781]; VCP (BioGRID) [PMID 23383273]; XPO1 (BioGRID) [PMID 26673895]; ZBED1 (IntAct/BioGRID) [PMID 32296183]; ZNF252P-AS1 (BioGRID) [PMID 33961781]; ZNF398 (IntAct/BioGRID) [PMID 32296183]; ZNHIT2 (BioGRID) [PMID 28561026].